Organism: Homo sapiens
Source: Harmonizome dataset Pathway Commons Protein-Protein Interactions
Set type: interacting protein
Association: protein-protein associations from low-throughput or high-throughput protein-protein interaction data
Measurement: association by data aggregation

Genes (47):
ARR3, ARRB1, ARRB2, BAG6, CRELD2, CTNNB1, DACT1, DLG1, DLG2, DLG4, DVL1, DVL2, DVL3, GNA11, GNA14, GNA15, GNAQ, GNB1, GNB2, GNB3, GNB4, GNG10, GNG12, GNG13, GNG2,
GNG3, GNG4, GNG5, GNG7, GNG8, LRP5, LRP6, MAGI3, NDP, NHERF1, NRF1, PARD6A, PRKCA, PRKCB, PRKCG, RNF43, SAG, TSPAN12, UBC, USP8, WNT3A, ZNRF3

Gene list: FZD4
frizzled class receptor 4. This gene is a member of the frizzled gene family. Members of this family encode seven-transmembrane domain proteins that are receptors for the Wingless type MMTV integration site family of signaling proteins. Most frizzled receptors are coupled to the beta-catenin canonical signaling pathway. This protein may play a role as a positive regulator of the Wingless type MMTV integration site signaling pathway. A transcript variant retaining intronic sequence and encoding a shorter isoform has been described, however, its expression is not supported by other experimental evidence. [provided by RefSeq, Jul 2008] (NCBI Entrez Gene Database, 8322)
Link: http://www.ncbi.nlm.nih.gov/gene/8322
